Organism: Macaca mulatta
Source: Gene Ontology annotations
Aspect: molecular function
Evidence codes: IEA electronic annotation

Genes annotated directly: enables, IEA (4):
DCK, UCK1, UCK2, UCKL1

GO term: cytidine kinase activity
Catalysis of the reaction: ATP + cytidine = ADP + CMP.
Identifier: GO:0043771
Parent terms: is a nucleoside kinase activity
